Gene group: Na[+]/k[+] transporting p-atpase subunits (ATP-NK)
Species: Drosophila melanogaster
Database: FlyBase gene groups
Identifier: FBgg0000700
Parent terms: subgroup of P-type atpase transporters (P-TMT)
Child terms with annotated genes: Na[+]/k[+] transporting p-atpase - alpha subunits (ATPIIC) (2); Na[+]/k[+] transporting p-atpase - beta subunits (ATPB) (6)

Na[+]/k[+] transporting p-atpase - alpha subunits (ATPIIC) (2):
- Atpalpha (Na pump alpha subunit)
- JYalpha (JYalpha)

Na[+]/k[+] transporting p-atpase - beta subunits (ATPB) (6):
- CG11703 (uncharacterized protein)
- CG33310 (uncharacterized protein)
- CG5250 (uncharacterized protein)
- nrv1 (nervana 1)
- nrv2 (nervana 2)
- nrv3 (nervana 3)
